Transcription factor: elav (embryonic lethal abnormal vision)
Species: Drosophila melanogaster
Database: TransmiR v3, ChIP-seq

Level 1: binding at a predicted promoter (2):
dme-mir-10404 dme-mir-7
